CORO2B
Homo sapiens, miEAA, NPInter mature

microRNAs (16):
hsa-miR-145-3p, hsa-miR-148a-3p, hsa-miR-2115-3p, hsa-miR-2117, hsa-miR-30c-2-3p, hsa-miR-3132, hsa-miR-3168, hsa-miR-3184-5p, hsa-miR-34c-3p, hsa-miR-412-3p, hsa-miR-423-3p, hsa-miR-4263, hsa-miR-4299, hsa-miR-548q, hsa-miR-608, hsa-miR-635
